PMC5639458-mmc3.xlsx-Tabelle1-Table S6 Related To Figure 3E 391 Regulated Genes At Day 10 Under HIPK4 Knockdown HIPK4
Homo sapiens, Enrichr library Rummagene kinases

Study: PMC5639458
Set type: gene sets mined from supplementary tables of open-access papers
Resource: https://rummagene.com/

Genes (321):
ABRAXAS1, ADAMTS5, ADGRA2, AEBP1, AKAP12, ALCAM, ALOX5, ALPG, ALPI, ALPP, ALX1, ANKRD1, ANTXR1, ARID5B, ARL16, ARSJ, ATF3, ATP6V1B1, AVPI1, B3GALT2, BIK, BIRC3, BLOC1S6, BLZF1, BMPR2,
BUB1B-PAK6, C1QTNF6, CALB2, CALD1, CAP2, CATSPER2, CAV1, CCBE1, CCDC125, CCN2, CD248, CD70, CD9, CDH11, CDH3, CDH6, CDKN2A, CDKN2B, CEACAM1, CEACAM5, CEACAM6, CEACAM7, CEBPB, CEP19, CEP85,
CFAP74, CGA, CGN, CHRNA5, CLDN15, CLDN3, CLDN7, CLIC4, CLSTN2, CNRIP1, COA8, COL11A1, COL1A1, COL5A2, COL8A1, COL8A2, CPE, CPVL, CRCP, CREB1, CSF2RA, CSF3R, CSRP2, CTSL, CTSV,
CXCL16, CXCL5, CXCL6, CYP11A1, CYP1B1, CYP26B1, CYTL1, DACH1, DACT3, DDAH1, DDIT4, DDX51, DENR, DKK1, DKK2, DMC1, DMKN, DTWD2, DUSP19, DUSP5, ECHDC2, EDIL3, EDN3, EDNRA, EDNRB,
EGFL6, EID2B, ELF3, ELOVL2, EPDR1, ERBB3, EVA1A, EXO5, F2R, FABP5, FABP5P3, FAM110A, FAP, FAT1, FAT3, FBLN5, FBN2, FHL1, FKBP14, FMC1, FMC1-LUC7L2, FOLR1, FRZB, GABRP, GASK1B,
GATA2, GATA3, GJA1, GLDC, GNG11, GPC6, GPNMB, GREM1, GRIPAP1, GSTO2, HAND1, HBEGF, HIF1A, HMCN1, HNRNPU, HOXB2, HPCAL1, HSD17B1, HSD17B7, HSD3B1, HSD3B2, HYPK, IFI27, IFI27L1, IFI27L2,
IGFBP4, IL17RD, IMPA2, INIP, IRX4, ITGA1, ITGA11, ITM2A, JAM3, JAZF1, JHY, KANK4, KCNH1, KCNH6, KCNK12, KITLG, KLHL28, KRABD5, KRT18, LAD1, LAMA4, LAMB1, LCP1, LEP, LGI1,
LIN28A, LMOD3, LOXL1, LRIG1, LRRC17, LRRFIP1, LRRN3, LRRN4, LTB, LTBP2, LYPD3, LYPD5, MAGT1, MAMDC2, MAP1B, MAP3K20, MBTD1, MCMDC2, MEX3B, MGARP, MIGA1, MINDY1, MSRB3, MYH11, MYL9,
MYLK, NAP1L3, NEXN, NIPAL4, NLRP2, NLRP7, NOX4, NPR3, NT5E, NTM, NTN4, NUAK1, OCIAD1, OLFML2B, OVOL2, PAG1, PAK6, PAPPA, PAPSS2, PCDH18, PDGFRA, PDGFRB, PHGDH, PHLDB2, PITX2,
PLAUR, PLEKHF1, PLOD2, PODXL, POFUT1, POSTN, PRKCZ, PRRG2, PRSS8, PSG1, PSG3, PSG4, PSG6, PSG7, PSG8, PSG9, PTGR2, PTGS2, QRFPR, RAB17, RAB25, RAC2, RECK, RGS10, RGS16,
RGS2, RHBDL2, RHOU, RIPOR2, ROCK1, RTKN, SACS, SDC2, SDC4, SEMA3C, SEMA3E, SEMA6A, SEPTIN11, SERTAD4, SFRP2, SHROOM4, SLC25A51, SLC25A52, SLC35E1, SLC35F2, SLC7A2, SORBS2, SPTLC1, SSTR2, ST3GAL5,
ST6GALNAC5, STARD5, SULF1, SULT1A1, SULT1A2, SULT1A3, SULT1A4, SVEP1, TDP1, TGFB1I1, TGFB2, TLL1, TM4SF1, TMEFF2, TMEM106A, TMEM119, TMEM125, TMEM17, TMEM54, TMSB4X, TNF, TNFRSF1B, TNNC1, TPM2, TRIB3,
TRIM13, USP49, VCAN, VGLL1, VGLL3, VIM, VTCN1, WFDC2, WNT2B, XRCC2, XTBD1, YRDC, ZFHX4, ZMAT3, ZNF394, ZNF483, ZNF486, ZNF506, ZNF679, ZNF722, ZNF735
